# 2-dehydro-3-deoxy-D-gluconate 5-dehydrogenase activity

Organism: Escherichia coli K-12
Source: Gene Ontology annotations
Aspect: molecular function
Evidence codes: IEA electronic annotation

Catalysis of the reaction: NAD+ + 2-dehydro-3-deoxy-D-gluconate = NADH + (4S)-4,6-dihydroxy-2,5-dioxohexanoate.

Genes annotated directly (1):
- kduD (2-keto-3-deoxy-D-gluconate dehydrogenase): enables, IEA

Identifier: GO:0047001
Parent terms: is a oxidoreductase activity, acting on the CH-OH group of donors, NAD or NADP as acceptor
